GO term: bone growth
Species: Sus scrofa
Database: Gene Ontology annotations
Description: The increase in size or mass of a bone that contributes to the shaping of that bone.
Identifier: GO:0098868
Parent terms: is a organ growth; part of bone development
Child terms with annotated genes: endochondral bone growth (8)
Aspect: biological process
Evidence codes: IEA electronic annotation; ISS sequence or structural similarity

Genes annotated directly (3):
- LEPR (leptin receptor): involved in, IEA; ISS
- LEP (leptin): involved in, ISS; IEA
- NPR2 (natriuretic peptide receptor 2): involved in, IEA

Further genes annotated to more specific terms (7):
- EVC (EvC ciliary complex subunit 1)
- DDR2 (discoidin domain receptor tyrosine kinase 2)
- RARG (retinoic acid receptor gamma)
- CER1 (cerberus 1, DAN family BMP antagonist)
- ATF2 (activating transcription factor 2)
- NPPC (natriuretic peptide C)
- SOX9 (SRY-box transcription factor 9)
